NFE2L2 (NFE2 like bZIP transcription factor 2) (part 3 of 4)
Homo sapiens, TFLink, small- and large-scale evidence

Targets, continued:
RALGAPB, RALGDS, RALGPS1, RALY, RAMAC, RAMP1, RAN, RANBP1, RANBP10, RANBP2, RANBP3, RANBP6, RANBP9, RANGAP1, RAP1B, RAP1GAP, RAP1GDS1, RAP2A, RAP2B, RAP2C, RAPGEF1, RAPGEF2, RAPGEF3, RAPGEF6, RAPH1,
RARA, RARS1, RARS2, RASA1, RASA4, RASAL1, RASAL2, RASAL3, RASD1, RASD2, RASGEF1B, RASGRP2, RASIP1, RASSF2, RASSF4, RASSF6, RASSF7, RAVER1, RAVER2, RB1, RB1CC1, RBAK, RBBP4, RBBP5, RBBP6,
RBBP7, RBBP9, RBCK1, RBFOX2, RBIS, RBKS, RBL1, RBL2, RBM10, RBM12, RBM12B, RBM14, RBM15, RBM15B, RBM17, RBM18, RBM19, RBM22, RBM25, RBM26, RBM27, RBM28, RBM3, RBM33, RBM34,
RBM38, RBM39, RBM4, RBM42, RBM43, RBM44, RBM45, RBM47, RBM48, RBM4B, RBM5, RBM6, RBM7, RBM8A, RBMS2, RBMX, RBMX2, RBMXL1, RBP4, RBP5, RBSN, RBX1, RC3H1, RC3H2, RCAN1,
RCAN3, RCBTB2, RCC1, RCC2, RCCD1, RCE1, RCHY1, RCL1, RCN1, RCN2, RCOR1, RCOR2, RCOR3, RCSD1, RD3L, RDH10, RDH11, RDH12, RDH13, RDH14, RDM1, RDX, RECQL, RECQL4, RECQL5,
REDIC1, REEP2, REEP3, REEP4, REEP6, REL, RELA, RELB, RELCH, RELL2, RELN, RELT, REM2, REN, RENBP, REPIN1, REPS1, RER1, RERE, RERG, RESF1, RETREG1, RETREG2, RETSAT, REV1,
REV3L, REX1BD, REXO1, REXO2, REXO4, REXO5, RFC1, RFC2, RFC3, RFC4, RFC5, RFESD, RFFL, RFK, RFLNA, RFNG, RFPL4B, RFT1, RFTN1, RFTN2, RFWD3, RFX1, RFX2, RFX3, RFX7,
RFXANK, RGL1, RGL2, RGMB, RGP1, RGR, RGS10, RGS11, RGS12, RGS13, RGS16, RGS18, RGS2, RGS20, RGS3, RGS5, RGS6, RGS9BP, RHAG, RHBDD1, RHBDD2, RHBDD3, RHBDF1, RHBDL1, RHCE,
RHEB, RHOA, RHOB, RHOBTB1, RHOBTB2, RHOBTB3, RHOC, RHOF, RHOG, RHOQ, RHOT1, RHOT2, RHOV, RHPN1, RHPN2, RIBC1, RIBC2, RIC1, RIC8A, RIC8B, RICTOR, RIDA, RIF1, RIGI, RIIAD1,
RILP, RILPL1, RILPL2, RIMOC1, RIMS3, RIN1, RIN2, RIN3, RING1, RINL, RINT1, RIOK1, RIOK2, RIOX1, RIPK1, RIPK2, RIPOR3, RIT1, RITA1, RLF, RLIG1, RMC1, RMDN1, RMDN3, RMI1,
RMI2, RMND1, RMND5A, RMND5B, RMP64, RNASE11, RNASE4, RNASE7, RNASEH1, RNASEH2A, RNASEH2B, RNASEH2C, RNASEK, RNASEK-C17orf49, RNASEL, RND1, RND2, RND3, RNF103, RNF11, RNF111, RNF113A, RNF114, RNF115, RNF121,
RNF126, RNF130, RNF135, RNF138, RNF139, RNF14, RNF141, RNF144A, RNF145, RNF146, RNF149, RNF151, RNF157, RNF166, RNF167, RNF168, RNF169, RNF170, RNF181, RNF182, RNF185, RNF187, RNF19A, RNF19B, RNF2,
RNF20, RNF207, RNF208, RNF212, RNF213, RNF214, RNF215, RNF216, RNF217, RNF220, RNF225, RNF227, RNF24, RNF26, RNF31, RNF32, RNF34, RNF38, RNF40, RNF41, RNF43, RNF44, RNF5, RNF6, RNF7,
RNF8, RNFT1, RNFT2, RNGTT, RNH1, RNLS, RNMT, RNPEP, RNPEPL1, RNPS1, RO60, ROCK1, ROCK2, ROGDI, ROM1, ROMO1, ROPN1L, ROR1, ROR2, RORC, RP1, RP9, RPA1, RPA2, RPA3,
RPAIN, RPAP1, RPAP2, RPAP3, RPEL1, RPF1, RPF2, RPGR, RPGRIP1, RPGRIP1L, RPH3AL, RPIA, RPL10, RPL10A, RPL11, RPL12, RPL13, RPL13A, RPL14, RPL15, RPL17, RPL17-C18orf32, RPL18, RPL18A, RPL19,
RPL21, RPL22, RPL22L1, RPL23, RPL23A, RPL24, RPL26, RPL27, RPL27A, RPL28, RPL29, RPL3, RPL31, RPL32, RPL34, RPL35, RPL35A, RPL36, RPL36A, RPL36A-HNRNPH2, RPL36AL, RPL37, RPL37A, RPL38, RPL39,
RPL3L, RPL4, RPL41, RPL5, RPL6, RPL7, RPL7A, RPL7L1, RPL8, RPL9, RPLP0, RPLP1, RPLP2, RPN1, RPP14, RPP21, RPP25L, RPP30, RPP38, RPP40, RPRD1A, RPRD1B, RPS10, RPS10-NUDT3, RPS11,
RPS12, RPS13, RPS14, RPS15, RPS15A, RPS16, RPS17, RPS18, RPS19, RPS19BP1, RPS2, RPS20, RPS21, RPS23, RPS24, RPS25, RPS26, RPS27, RPS27A, RPS27L, RPS28, RPS29, RPS3, RPS3A, RPS4X,
RPS5, RPS6, RPS6KA1, RPS6KA4, RPS6KA5, RPS6KB1, RPS6KB2, RPS6KC1, RPS6KL1, RPS7, RPS8, RPS9, RPSA, RPTOR, RPUSD1, RPUSD2, RPUSD4, RRAGA, RRAGC, RRAS, RRAS2, RRBP1, RREB1, RRM1, RRM2,
RRM2B, RRN3, RRP1, RRP12, RRP15, RRP1B, RRP36, RRP8, RRP9, RRS1, RSAD1, RSAD2, RSBN1, RSBN1L, RSF1, RSL1D1, RSL24D1, RSPH1, RSPH14, RSPH3, RSPH6A, RSPRY1, RSRC2, RSRP1, RSU1,
RTBDN, RTCA, RTCB, RTEL1, RTEL1-TNFRSF6B, RTF1, RTF2, RTKN, RTL10, RTL5, RTL8A, RTL8C, RTN2, RTN3, RTN4, RTN4IP1, RTN4RL2, RTRAF, RTTN, RUBCN, RUBCNL, RUFY1, RUFY2, RUMY1, RUNDC1,
RUNDC3A, RUNX1, RUNX1T1, RUNX3, RUSC1, RUSC2, RUSF1, RUVBL1, RUVBL2, RWDD1, RWDD2A, RWDD2B, RWDD3, RWDD4, RXFP3, RXRA, RXRB, RXYLT1, RYK, RYR1, S100A1, S100A11, S100A13, S100A14, S100A2,
S100A3, S100A6, S100B, S100P, S100PBP, S100Z, S1PR2, S1PR4, SAAL1, SAC3D1, SACK1A, SACK1B, SACK1D, SACK1E, SACK1F, SACK1G, SACK1H, SACM1L, SAE1, SAFB, SALL1, SAMD10, SAMD11, SAMD3, SAMD4A,
SAMD4B, SAMHD1, SAMM50, SAMTOR, SANBR, SAP130, SAP18, SAP30, SAP30BP, SAP30L, SAPCD2, SAR1A, SAR1B, SARAF, SARDH, SARM1, SARNP, SARS1, SARS2, SART1, SART3, SASH1, SASS6, SAT1, SAT2,
SATB2, SAV1, SAXO1, SAXO2, SAXO5, SAXO6, SAYSD1, SBDS, SBF1, SBF2, SBK3, SBNO1, SBNO2, SCAF1, SCAF11, SCAF4, SCAF8, SCAI, SCAMP1, SCAMP2, SCAMP3, SCAMP4, SCAMP5, SCAND1, SCAND3,
SCAP, SCAPER, SCARB1, SCARB2, SCD, SCFD1, SCFD2, SCG5, SCGB2B2, SCLT1, SCLY, SCMH1, SCML2, SCN1B, SCN5A, SCN8A, SCN9A, SCNM1, SCNN1A, SCNN1G, SCO2, SCOC, SCP2, SCPEP1, SCRIB,
SCRN2, SCRN3, SCRT1, SCRT2, SCUBE2, SCYGR1, SCYL1, SCYL2, SCYL3, SDAD1, SDC1, SDC2, SDC4, SDCBP2, SDCCAG8, SDE2, SDF2, SDF2L1, SDF4, SDHA, SDHAF1, SDHAF2, SDHAF3, SDHAF4, SDHB,
SDHC, SDHD, SDK2, SDR39U1, SDS, SDSL, SEC11A, SEC11C, SEC13, SEC14L1, SEC14L2, SEC14L4, SEC14L5, SEC16A, SEC16B, SEC22A, SEC22B, SEC22C, SEC23B, SEC23IP, SEC24A, SEC24B, SEC24C, SEC31A, SEC61A1,
SEC61A2, SEC61B, SEC61G, SEC62, SEC63, SECISBP2, SECISBP2L, SEH1L, SEL1L, SEL1L3, SELENOF, SELENOH, SELENOK, SELENOM, SELENOO, SELENOS, SELENOT, SELENOW, SELPLG, SEM1, SEMA3A, SEMA3D, SEMA3G, SEMA4C, SEMA4F,
SEMA5B, SEMA6A, SEMA6C, SEMA7A, SENP1, SENP3, SENP3-EIF4A1, SENP5, SEPHS2, SEPSECS, SEPTIN11, SEPTIN2, SEPTIN5, SEPTIN7, SEPTIN8, SEPTIN9, SERAC1, SERBP1, SERF2, SERGEF, SERINC1, SERINC2, SERINC3, SERINC5, SERP1,
SERPINA3, SERPINA6, SERPINB1, SERPINB6, SERPINB8, SERPINB9, SERPIND1, SERPINE1, SERPINH1, SERPINI1, SERTAD1, SERTAD2, SERTAD3, SERTAD4, SESN1, SESN2, SETBP1, SETD1A, SETD1B, SETD2, SETD3, SETD4, SETD5, SETD6, SETD7,
SETD9, SETDB1, SETDB2, SETMAR, SETX, SEZ6L2, SF1, SF3A1, SF3A2, SF3A3, SF3B1, SF3B2, SF3B3, SF3B4, SF3B5, SF3B6, SFN, SFPQ, SFR1, SFRP5, SFSWAP, SFT2D1, SFT2D2, SFT2D3, SFTA2,
SFTPA2, SFTPB, SFXN2, SFXN3, SFXN4, SFXN5, SGCE, SGF29, SGIP1, SGK1, SGK2, SGK3, SGMS1, SGO1, SGO2, SGPL1, SGPP1, SGSH, SGSM1, SGSM2, SGSM3, SGTA, SGTB, SH2B1, SH2B3,
SH2D2A, SH2D3A, SH2D3C, SH2D4B, SH2D5, SH2D6, SH2D7, SH3BGR, SH3BGRL, SH3BGRL2, SH3BGRL3, SH3BP1, SH3BP2, SH3BP4, SH3BP5, SH3BP5L, SH3D19, SH3GL1, SH3GL3, SH3GLB1, SH3KBP1, SH3PXD2B, SH3RF2, SH3RF3, SH3TC1,
SH3YL1, SHANK2, SHARPIN, SHB, SHBG, SHC1, SHC2, SHC3, SHCBP1, SHF, SHFL, SHISA2, SHISA3, SHISA4, SHISA5, SHKBP1, SHLD1, SHLD2, SHLD3, SHMT1, SHOC2, SHPK, SHPRH, SHROOM1, SHROOM2,
SIAH1, SIAH2, SIDT2, SIGLEC15, SIGLECL1, SIGMAR1, SIK2, SIK3, SIKE1, SIL1, SIM2, SIN3A, SIN3B, SINHCAF, SIPA1, SIPA1L1, SIPA1L3, SIRT1, SIRT2, SIRT3, SIRT4, SIRT5, SIRT6, SIRT7, SIVA1,
SIX4, SIX5, SKA1, SKA2, SKA3, SKAP2, SKI, SKIC2, SKIC3, SKIC8, SKIL, SKP1, SKP2, SLAIN2, SLBP, SLC10A3, SLC10A4, SLC10A7, SLC12A1, SLC12A2, SLC12A5, SLC12A6, SLC12A7, SLC12A8, SLC12A9,
SLC13A3, SLC13A4, SLC14A1, SLC14A2, SLC15A4, SLC16A1, SLC16A11, SLC16A13, SLC16A3, SLC16A5, SLC16A6, SLC17A5, SLC17A7, SLC17A9, SLC18A1, SLC18B1, SLC19A2, SLC19A3, SLC1A4, SLC1A5, SLC20A1, SLC20A2, SLC22A11, SLC22A14, SLC22A15,
SLC22A23, SLC22A4, SLC22A5, SLC22A7, SLC23A1, SLC23A2, SLC24A1, SLC25A1, SLC25A10, SLC25A11, SLC25A12, SLC25A13, SLC25A14, SLC25A15, SLC25A16, SLC25A17, SLC25A18, SLC25A19, SLC25A20, SLC25A21, SLC25A22, SLC25A24, SLC25A25, SLC25A27, SLC25A28,
SLC25A3, SLC25A30, SLC25A32, SLC25A33, SLC25A35, SLC25A36, SLC25A37, SLC25A38, SLC25A39, SLC25A4, SLC25A40, SLC25A42, SLC25A44, SLC25A45, SLC25A5, SLC25A51, SLC25A53, SLC26A1, SLC26A11, SLC26A2, SLC26A4, SLC26A5, SLC26A6, SLC26A8, SLC26A9,
SLC27A1, SLC27A2, SLC27A4, SLC27A5, SLC28A1, SLC29A1, SLC29A2, SLC29A3, SLC2A1, SLC2A13, SLC2A2, SLC2A3, SLC2A4, SLC2A4RG, SLC2A8, SLC30A1, SLC30A10, SLC30A5, SLC30A6, SLC30A7, SLC30A9, SLC31A1, SLC31A2, SLC32A1, SLC33A1,
SLC33A2, SLC34A1, SLC35A1, SLC35A2, SLC35A3, SLC35A4, SLC35A5, SLC35B1, SLC35B3, SLC35B4, SLC35C1, SLC35D1, SLC35D2, SLC35D4, SLC35E1, SLC35E3, SLC35E4, SLC35F2, SLC35F5, SLC35F6, SLC35G2, SLC35G4, SLC35G6, SLC35H1, SLC36A1,
SLC36A4, SLC38A1, SLC38A10, SLC38A12, SLC38A2, SLC38A6, SLC38A7, SLC38A8, SLC38A9, SLC39A1, SLC39A11, SLC39A13, SLC39A3, SLC39A6, SLC39A7, SLC39A9, SLC3A2, SLC41A2, SLC43A1, SLC43A2, SLC44A1, SLC44A3, SLC45A2, SLC45A4, SLC46A3,
SLC47A2, SLC48A1, SLC49A3, SLC49A4, SLC4A1, SLC4A11, SLC4A1AP, SLC4A2, SLC4A8, SLC50A1, SLC51B, SLC5A11, SLC5A2, SLC5A3, SLC5A5, SLC5A6, SLC60A2, SLC66A1, SLC66A2, SLC66A3, SLC67A1, SLC67A2, SLC68A1, SLC6A19, SLC6A6,
SLC6A9, SLC71A1, SLC75A1, SLC7A1, SLC7A11, SLC7A2, SLC7A5, SLC7A6, SLC7A6OS, SLC7A7, SLC7A8, SLC8A2, SLC8B1, SLC9A1, SLC9A6, SLC9A7, SLC9A8, SLC9B1, SLC9C1, SLC9D1, SLCO1B3, SLCO2B1, SLCO3A1, SLCO4A1, SLF1,
SLF2, SLFN12, SLFN12L, SLFN5, SLIRP, SLITRK5, SLK, SLTM, SLU7, SLX4, SLX4IP, SLX9, SMAD2, SMAD3, SMAD5, SMAD6, SMAD7, SMAGP, SMAP1, SMAP2, SMARCA1, SMARCA2, SMARCA4, SMARCA5, SMARCAD1,
SMARCAL1, SMARCC1, SMARCC2, SMARCD1, SMARCD2, SMARCD3, SMARCE1, SMC1B, SMC2, SMC3, SMC5, SMCHD1, SMCO4, SMCR8, SMDT1, SMG5, SMG6, SMG7, SMG8, SMG9, SMIM10, SMIM10L1, SMIM10L2A, SMIM10L2B, SMIM12,
SMIM13, SMIM14, SMIM15, SMIM20, SMIM22, SMIM24, SMIM26, SMIM29, SMIM3, SMIM30, SMIM5, SMIM7, SMIM8, SMKR1, SMNDC1, SMOX, SMPD1, SMPD2, SMPD3, SMS, SMTN, SMU1, SMUG1, SMURF1, SMURF2,
SMYD3, SMYD5, SNAI1, SNAI3, SNAP23, SNAP25, SNAP29, SNAP47, SNAPC1, SNAPC2, SNAPC3, SNAPC4, SNAPC5, SNAPIN, SNCG, SND1, SNED1, SNF8, SNIP1, SNN, SNRK, SNRNP200, SNRNP25, SNRNP40, SNRNP48,
SNRNP70, SNRPA, SNRPA1, SNRPB, SNRPB2, SNRPC, SNRPD1, SNRPD2, SNRPD3, SNRPE, SNRPF, SNRPG, SNTA1, SNTB2, SNU13, SNUPN, SNW1, SNX1, SNX10, SNX11, SNX12, SNX13, SNX14, SNX15, SNX17,
SNX18, SNX19, SNX22, SNX24, SNX25, SNX27, SNX29, SNX3, SNX30, SNX33, SNX4, SNX5, SNX6, SNX8, SNX9, SOAT1, SOCS1, SOCS2, SOCS3, SOCS4, SOCS5, SOCS7, SOD1, SOD2, SOHLH2,
SON, SORBS1, SORBS3, SORD, SORT1, SOS1, SOS2, SOST, SOWAHA, SOX12, SOX13, SOX17, SOX18, SOX21, SOX5, SOX6, SOX7, SP1, SP140, SP140L, SP2, SP3, SP4, SP5, SP7,
SP8, SPA17, SPAAR, SPACA6, SPACA9, SPACDR, SPAG1, SPAG16, SPAG17, SPAG4, SPAG5, SPAG7, SPAG8, SPAG9, SPARC, SPART, SPAST, SPATA1, SPATA13, SPATA2, SPATA20, SPATA24, SPATA2L, SPATA33, SPATA4,
SPATA6, SPATC1L, SPATS1, SPATS2, SPC24, SPC25, SPCS1, SPCS2, SPCS3, SPDL1, SPDYA, SPDYC, SPECC1, SPECC1L, SPEF1, SPEF2, SPEG, SPEN, SPESP1, SPG11, SPG21, SPG7, SPHK1, SPHK2, SPI1,
SPICE1, SPIN1, SPIN2B, SPIN3, SPIN4, SPINDOC, SPINT2, SPIRE1, SPIRE2, SPMAP2L, SPMIP3, SPMIP4, SPN, SPNS1, SPOCD1, SPOCK1, SPON1, SPON2, SPOP, SPOPL, SPOUT1, SPP1, SPPL2A, SPPL2B, SPPL3,
SPR, SPRED1, SPRED2, SPRED3, SPRING, SPRR2A, SPRTN, SPRY2, SPRY4, SPRYD3, SPRYD4, SPRYD7, SPSB2, SPSB3, SPTA1, SPTAN1, SPTB, SPTBN1, SPTBN2, SPTBN4, SPTBN5, SPTLC1, SPTLC2, SPTSSA, SPTY2D1,
SPX, SQLE, SQSTM1, SRC, SRCAP, SRCIN1, SRD5A1, SRD5A3, SREBF1, SREBF2, SREK1, SREK1IP1, SRF, SRFBP1, SRGAP1, SRGAP2, SRGAP2C, SRGAP3, SRGN, SRI, SRM, SRP14, SRP19, SRP54, SRP68,
SRP72, SRP9, SRPK1, SRPRA, SRPX, SRPX2, SRRD, SRRM1, SRRM2, SRRM3, SRRM5, SRRT, SRSF1, SRSF10, SRSF11, SRSF2, SRSF3, SRSF4, SRSF5, SRSF6, SRSF7, SRSF8, SRSF9, SRXN1, SS18,
SS18L1, SS18L2, SSB, SSBP1, SSBP2, SSBP4, SSC5D, SSH1, SSH2, SSMEM1, SSNA1, SSR1, SSR2, SSR3, SSRP1, SSTR5, SSU72, SSX1, SSX2IP, ST13, ST20, ST3GAL1, ST3GAL2, ST3GAL3, ST3GAL4,
ST6GAL1, ST6GAL2, ST6GALNAC1, ST6GALNAC2, ST6GALNAC4, ST7, ST7L, ST8SIA4, ST8SIA6, STAB1, STAG1, STAG2, STAG3, STAM, STAM2, STAMBP, STAP2, STAR, STARD10, STARD13, STARD3, STARD3NL, STARD4, STARD6, STARD7,
STARD9, STAT1, STAT2, STAT3, STAT4, STAT5A, STAT5B, STAT6, STAU1, STAU2, STC2, STEAP1, STEAP1B, STEAP2, STEAP3, STEEP1, STIL, STIM1, STIM2, STIMATE, STIMATE-MUSTN1, STIP1, STK10, STK11IP, STK16,
STK17A, STK25, STK26, STK3, STK32B, STK32C, STK35, STK36, STK38, STK38L, STK4, STK40, STKLD1, STMN1, STMN3, STMP1, STN1, STOM, STOML1, STOML2, STOX1, STPG1, STRA6, STRADA, STRAP,
STRBP, STRIP2, STRN, STRN3, STRN4, STT3A, STT3B, STUB1, STUM, STX10, STX12, STX16, STX16-NPEPL1, STX17, STX1A, STX2, STX4, STX5, STX7, STXBP1, STXBP3, STXBP4, STXBP5, STYK1, STYX,
STYXL1, SUB1, SUCLA2, SUCLG1, SUCLG2, SUCO, SUDS3, SUFU, SUGCT, SUGP1, SUGP2, SUGT1, SULF2, SULT1A1, SULT1A2, SULT2B1, SULT6B1, SUMF1, SUMF2, SUMO1, SUMO2, SUN1, SUN2, SUOX, SUPT16H,
SUPT20H, SUPT3H, SUPT5H, SUPT6H, SUPT7L, SUPV3L1, SURF1, SURF2, SURF4, SURF6, SUSD1, SUSD6, SUV39H2, SUZ12, SV2B, SVBP, SVEP1, SVIP, SVOP, SWI5, SWSAP1, SWT1, SYAP1, SYCE2, SYCE3,
SYCN, SYCP2, SYCP2L, SYDE2, SYF2, SYK, SYMPK, SYN1, SYNC, SYNCRIP, SYNE1, SYNE3, SYNGAP1, SYNGR2, SYNGR4, SYNJ1, SYNJ2, SYNJ2BP, SYNJ2BP-COX16, SYNPO, SYNRG, SYP, SYPL1, SYS1-DBNDD2, SYT12,
SYT17, SYT3, SYT7, SYT8, SYTL1, SYTL2, SYTL4, SYVN1, SZRD1, SZT2, TAAR9, TAB1, TACC2, TACC3, TACO1, TADA1, TAF1, TAF10, TAF11, TAF12, TAF13, TAF15, TAF1A, TAF1B, TAF1C,
TAF1D, TAF2, TAF3, TAF4, TAF5, TAF5L, TAF6, TAF6L, TAF7, TAF8, TAF9, TAF9B, TAFA2, TAFA3, TAFAZZIN, TAGLN, TAGLN2, TAL1, TALDO1, TAMM41, TANC1, TANGO2, TANGO6, TAOK1, TAOK2,
TAOK3, TAP1, TAP2, TAPBP, TARBP1, TARBP2, TARDBP, TARS1, TARS2, TAS1R1, TAS2R14, TASOR, TASOR2, TATDN1, TATDN3, TAX1BP1, TAX1BP3, TBC1D10B, TBC1D10C, TBC1D12, TBC1D13, TBC1D14, TBC1D15, TBC1D16, TBC1D17,
TBC1D19, TBC1D2, TBC1D22A, TBC1D22B, TBC1D23, TBC1D24, TBC1D25, TBC1D31, TBC1D4, TBC1D7, TBC1D8, TBC1D8B, TBC1D9, TBC1D9B, TBCB, TBCC, TBCCD1, TBCD, TBCE, TBCEL, TBCK, TBK1, TBL1X, TBL1XR1, TBL3,
TBP, TBR1, TBX1, TBX10, TBX18, TBX3, TBX5, TBX6, TBXA2R, TBXAS1, TBXT, TCAF1, TCAIM, TCEA1, TCEA2, TCEAL8, TCEANC, TCEANC2, TCERG1, TCF12, TCF19, TCF25, TCF3, TCF4, TCF7,
TCF7L1, TCF7L2, TCFL5, TCHP, TCIRG1, TCL1B, TCN2, TCOF1, TCP1, TCP10L, TCP11L1, TCP11L2, TCTA, TCTN1, TCTN2, TCTN3, TDG, TDO2, TDP1, TDP2, TDRD3, TDRD7, TEAD1, TEAD2, TEAD3,
TEAD4, TEC, TECPR1, TECPR2, TECR, TEDC1, TEDC2, TEF, TEFM, TEKT1, TEKT3, TEKT5, TELO2, TEN1, TENM3, TENT2, TENT4A, TENT4B, TENT5A, TENT5B, TEP1, TEPSIN, TERF2, TERF2IP, TES,
TESC, TESK1, TESK2, TESMIN, TESPA1, TET1, TET2, TEX10, TEX11, TEX13C, TEX14, TEX15, TEX19, TEX2, TEX22, TEX261, TEX30, TEX48, TEX50, TFAM, TFAP2A, TFAP2D, TFAP4, TFB1M, TFB2M,
TFCP2, TFDP1, TFE3, TFEC, TFG, TFIP11, TFPI2, TFPT, TFRC, TGDS, TGFB1, TGFBI, TGFBR3, TGIF1, TGIF2, TGIF2-RAB5IF, TGM2, TGOLN2, TGS1, THADA, THAP1, THAP10, THAP11, THAP12, THAP2,
THAP3, THAP4, THAP5, THAP6, THAP7, THAP8, THAP9, THBD, THBS1, THBS3, THEM4, THEM6, THG1L, THNSL1, THOC1, THOC2, THOC6, THOP1, THRAP3, THRB, THRSP, THSD4, THSD7A, THSD8, THTPA,
THUMPD1, THUMPD2, THUMPD3, THYN1, TIA1, TIAL1, TICAM1, TICAM2, TICRR, TIFA, TIGD1, TIGD2, TIGD4, TIGD5, TIGD6, TIGD7, TIGIT, TIMCC, TIMELESS, TIMM10, TIMM10B, TIMM13, TIMM17A, TIMM21, TIMM22,
TIMM29, TIMM44, TIMM8B, TIMM9, TIMMDC1, TIMP1, TIMP2, TIMP3, TINAG, TINAGL1, TINCR, TINF2, TIPE1, TIPE2, TIPIN, TIPRL, TIRAP, TJAP1, TJP1, TJP2, TJP3, TK1, TK2, TKFC, TKT,
TLCD1, TLCD2, TLCD3B, TLCD4, TLCD4-RWDD3, TLE1, TLE2, TLE3, TLE4, TLE6, TLN1, TLN2, TLNRD1, TLR1, TLR10, TLR3, TLR5, TLR6, TM2D2, TM2D3, TM4SF1, TM4SF18, TM4SF19, TM4SF5, TM6SF1,
TM7SF2, TM7SF3, TM9SF1, TM9SF3, TM9SF4, TMA16, TMA7, TMBIM1, TMBIM4, TMBIM6, TMC1, TMC5, TMC6, TMC7, TMC8, TMCC1, TMCC2, TMCO1, TMCO4, TMCO5A, TMCO6, TMED1, TMED10, TMED2, TMED4,
TMED5, TMED7, TMED9, TMEM102, TMEM105, TMEM106B, TMEM106C, TMEM107, TMEM109, TMEM11, TMEM115, TMEM116, TMEM120A, TMEM120B, TMEM121, TMEM123, TMEM126A, TMEM126B, TMEM127, TMEM128, TMEM129, TMEM131, TMEM131L, TMEM132B, TMEM134,
TMEM135, TMEM138, TMEM140, TMEM141, TMEM143, TMEM144, TMEM145, TMEM147, TMEM14A, TMEM14B, TMEM14C, TMEM150B, TMEM151A, TMEM158, TMEM160, TMEM161A, TMEM164, TMEM165, TMEM167A, TMEM167B, TMEM169, TMEM17, TMEM170A, TMEM170B, TMEM175,
TMEM177, TMEM178B, TMEM179B, TMEM18, TMEM181, TMEM182, TMEM183A, TMEM184C, TMEM185B, TMEM186, TMEM187, TMEM198, TMEM200A, TMEM200B, TMEM201, TMEM203, TMEM205, TMEM208, TMEM209, TMEM214, TMEM217, TMEM218, TMEM221, TMEM222, TMEM223,
TMEM230, TMEM231, TMEM232, TMEM233, TMEM234, TMEM237, TMEM238, TMEM239, TMEM242, TMEM245, TMEM247, TMEM248, TMEM25, TMEM250, TMEM253, TMEM256, TMEM256-PLSCR3, TMEM258, TMEM259, TMEM263, TMEM266, TMEM267, TMEM268, TMEM272, TMEM33,
TMEM35B, TMEM37, TMEM38A, TMEM39A, TMEM39B, TMEM41A, TMEM41B, TMEM42, TMEM43, TMEM44, TMEM45A, TMEM50A, TMEM50B, TMEM51, TMEM52, TMEM53, TMEM54, TMEM59, TMEM60, TMEM62, TMEM63A, TMEM63B, TMEM64, TMEM65, TMEM67,
TMEM68, TMEM69, TMEM70, TMEM79, TMEM82, TMEM87A, TMEM87B, TMEM8B, TMEM9, TMEM91, TMEM92, TMEM97, TMEM9B, TMIE, TMIGD3, TMOD3, TMPO, TMPPE, TMPRSS11F, TMPRSS3, TMPRSS9, TMSB10, TMSB4X, TMT1B, TMTC2,
TMTC3, TMTC4, TMUB1, TMUB2, TMX1, TMX2, TMX3, TMX4, TNF, TNFAIP1, TNFAIP2, TNFAIP3, TNFAIP6, TNFAIP8, TNFRSF10A, TNFRSF10B, TNFRSF10D, TNFRSF14, TNFRSF18, TNFRSF19, TNFRSF1A, TNFRSF1B, TNFRSF21, TNFRSF8, TNFSF9,
TNIK, TNIP2, TNK2, TNKS, TNNC1, TNNI2, TNNI3, TNNI3K, TNNT1, TNPO1, TNPO2, TNPO3, TNRC18, TNRC6A, TNRC6B, TNRC6C, TNS1, TNS2, TNS3, TNXB, TOB1, TOB2, TOE1, TOGARAM1, TOGARAM2,
TOLLIP, TOM1L2, TOMM20, TOMM22, TOMM34, TOMM40, TOMM40L, TOMM5, TOMM6, TOMM7, TOMM70, TONSL, TOP1, TOP1MT, TOP2A, TOP2B, TOP3A, TOP3B, TOP6BL, TOPBP1, TOPORS, TOR1A, TOR1AIP2, TOR1B, TOR2A,
TOR3A, TOR4A, TOX, TOX2, TP53, TP53BP1, TP53BP2, TP53I3, TP53INP2, TP53RK, TPCN1, TPCN2, TPD52, TPD52L1, TPD52L2, TPGS1, TPGS2, TPH2, TPI1, TPK1, TPM1, TPM2, TPM3, TPM4, TPMT,
TPO, TPP1, TPP2, TPPP3, TPR, TPRA1, TPRG1, TPRG1L, TPRKB, TPRN, TPSG1, TPST1, TPT1, TPX2, TRA2A, TRA2B, TRABD, TRABD2A, TRABD2B, TRADD, TRAF1, TRAF2, TRAF3, TRAF3IP2, TRAF4,
TRAF5, TRAF6, TRAF7, TRAFD1, TRAIP, TRAJ22, TRAJ23, TRAJ5, TRAJ6, TRAJ7, TRAJ9, TRAK1, TRAK2, TRAM1, TRAM2, TRAP1, TRAPPC1, TRAPPC10, TRAPPC11, TRAPPC12, TRAPPC13, TRAPPC14, TRAPPC2, TRAPPC2B, TRAPPC3,
TRAPPC4, TRAPPC5, TRAPPC6A, TRAPPC6B, TRAPPC8, TRBV13, TRBV14, TRBV27, TRDMT1, TREML2, TREML4, TRERF1, TREX1, TREX2, TRGV1, TRGV8, TRIAP1, TRIB1, TRIB2, TRIB3, TRIM11, TRIM14, TRIM16, TRIM16L, TRIM2,
TRIM21, TRIM24, TRIM25, TRIM26, TRIM27, TRIM28, TRIM29, TRIM3, TRIM32, TRIM33, TRIM34, TRIM35, TRIM37, TRIM38, TRIM39, TRIM4, TRIM41, TRIM44, TRIM46, TRIM47, TRIM52, TRIM56, TRIM58, TRIM6-TRIM34, TRIM62,
TRIM65, TRIM66, TRIM67, TRIM68, TRIM69, TRIM7, TRIM71, TRIM8, TRIO, TRIP10, TRIP11, TRIP12, TRIP13, TRIP4, TRIP6, TRIR, TRIT1, TRMO, TRMT1, TRMT10A, TRMT10C, TRMT11, TRMT112, TRMT13, TRMT1L,
TRMT2A, TRMT2B, TRMT44, TRMT5, TRMT6, TRMT61A, TRMT61B, TRMT9B, TRMU, TRNAU1AP, TRNT1, TROAP, TRPA1, TRPC1, TRPC4AP, TRPM2, TRPM3, TRPM4, TRPM7, TRPT1, TRPV2, TRPV3, TRUB1, TRUB2, TSC1,
TSC2, TSC22D1, TSC22D2, TSC22D3, TSC22D4, TSEN15, TSEN2, TSEN34, TSEN54, TSFM, TSG101, TSGA10, TSHR, TSHZ1, TSKU, TSLIG1, TSLIG2, TSLIG3A, TSLIG3B, TSLIG3C, TSN, TSNARE1, TSNAX, TSNAX-DISC1, TSNAXIP1,
TSPAN1, TSPAN10, TSPAN13, TSPAN14, TSPAN16, TSPAN17, TSPAN18, TSPAN3, TSPAN31, TSPAN32, TSPAN4, TSPAN7, TSPAN8, TSPAN9, TSPO2, TSPOAP1, TSPYL1, TSPYL2, TSPYL4, TSPYL6, TSR1, TSR2, TSR3, TSSC4, TSSK3,
TSSK6, TST, TSTD1, TSTD2, TSTD3P, TTBK2, TTC1, TTC13, TTC14, TTC16, TTC17, TTC19, TTC21A, TTC21B, TTC22, TTC23, TTC23L, TTC27, TTC3, TTC31, TTC32, TTC33, TTC34, TTC39A, TTC39C,
TTC4, TTC5, TTC6, TTC7A, TTC8, TTC9B, TTC9C, TTF1, TTF2, TTI1, TTI2, TTK, TTL, TTLL1, TTLL12, TTLL13, TTLL4, TTLL6, TTLL7, TTPAL, TTYH2, TUBA1B, TUBA1C, TUBA4A, TUBA4B,
TUBAL3, TUBB, TUBB1, TUBB2A, TUBB3, TUBB4A, TUBB4B, TUBB6, TUBD1, TUBE1, TUBG1, TUBG2, TUBGCP2, TUBGCP3, TUBGCP5, TUBGCP6, TUFM, TUFT1, TULP2, TULP3, TULP4, TUSC2, TUSC3, TUT1, TUT4,
TUT7, TVP23B, TWF1, TWF2, TWNK, TWSG1, TXLNA, TXLNB, TXLNG, TXN, TXN2, TXNDC11, TXNDC12, TXNDC15, TXNDC16, TXNDC17, TXNDC2, TXNDC5, TXNIP, TXNL1, TXNL4A, TXNRD1, TXNRD2, TYK2, TYMS,
TYRO3, TYROBP, TYRP1, TYW1, TYW1B, TYW2, TYW3, TYW5, TZMP1, U2AF1L4, U2AF2, UAP1, UBA1, UBA2, UBA3, UBA5, UBA52, UBA6, UBAC1, UBAC2, UBALD1, UBALD2, UBAP1, UBAP2, UBAP2L,
UBASH3A, UBASH3B, UBB, UBC, UBE2A, UBE2B, UBE2C, UBE2D1, UBE2D2, UBE2D3, UBE2D4, UBE2E1, UBE2E3, UBE2F, UBE2F-SCLY, UBE2G1, UBE2G2, UBE2H, UBE2I, UBE2J1, UBE2J2, UBE2K, UBE2L6, UBE2M, UBE2N,
UBE2O, UBE2Q1, UBE2Q2, UBE2R2, UBE2S, UBE2T, UBE2V1, UBE2V2, UBE2W, UBE2Z, UBE3A, UBE3B, UBE3C, UBE3D, UBE4A, UBE4B, UBFD1, UBIAD1, UBL3, UBL4A, UBL5, UBL7, UBLCP1, UBN1, UBN2,
UBP1, UBQLN1, UBQLN2, UBQLN4, UBR1, UBR2, UBR3, UBR4, UBR5, UBR7, UBTD1, UBXN1, UBXN10, UBXN11, UBXN2A, UBXN4, UBXN6, UBXN7, UBXN8, UCHL1, UCHL3, UCHL5, UCK1, UCK2, UCKL1,
UCN2, UCP2, UCP3, UEVLD, UFC1, UFD1, UFL1, UFM1, UFSP1, UFSP2, UGCG, UGDH, UGGT1, UGGT2, UGP2, UGT1A5, UGT1A6, UGT2B10, UGT2B7, UGT8, UHRF2, UIMC1, ULBP1, ULBP2, ULK1,
ULK3, ULK4, UMAD1, UMPS, UNC13A, UNC13B, UNC13D, UNC45A, UNC50, UNC5B, UNC5CL, UNC79, UNC93B1, UNG, UNK, UNKL, UPF1, UPF2, UPF3A, UPF3B, UPK2, UPK3A, UPP1, UPP2, UQCC1,
UQCC2, UQCC3, UQCC4, UQCC5, UQCC6, UQCR10, UQCR11, UQCRB, UQCRC1, UQCRC2, UQCRH, UQCRQ, URB1, URB2, URGCP, URGCP-MRPS24, URM1, UROD, UROS, USE1, USF1, USF2, USF3, USH1C, USH1G,
USHBP1, USO1, USP1, USP10, USP11, USP12, USP14, USP15, USP16, USP18, USP19, USP2, USP20, USP21, USP22, USP24, USP25, USP28, USP3, USP30, USP31, USP32, USP33, USP34, USP35,
USP36, USP37, USP38, USP39, USP4, USP40, USP42, USP44, USP45, USP46, USP47, USP48, USP49, USP5, USP53, USP54, USP6NL, USP7, USP8, USP9X, USPL1, UTP11, UTP14A, UTP15, UTP18,
UTP23, UTP25, UTP3, UTP4, UTP6, UVRAG, UVSSA, UXS1, UXT, VAC14, VAMP1, VAMP2, VAMP3, VAMP4, VAMP5, VAMP7, VAMP8, VANGL1, VANGL2, VAPA, VAPB, VARS1, VARS2, VASH2, VASN,
VASP, VAT1, VAV1, VAV2, VAX2, VCAM1, VCF1, VCF2, VCL, VCP, VCPIP1, VCPKMT, VDAC1, VDAC2, VDAC3, VEGFA, VEGFB, VEPH1, VEZF1, VEZT, VGF, VGLL3, VILL, VIM, VIPAS39,
VIRMA, VKORC1, VKORC1L1, VMA12, VMA22, VMAC, VMP1, VNN3P, VOPP1, VPS11, VPS13A, VPS13B, VPS13C, VPS13D, VPS16, VPS18, VPS25, VPS26A, VPS26B, VPS26C, VPS28, VPS29, VPS33A, VPS33B, VPS35,
VPS35L, VPS36, VPS37A, VPS37B, VPS37C, VPS37D, VPS39, VPS41, VPS45, VPS4A, VPS4B, VPS50, VPS51, VPS52, VPS54, VPS72, VPS8, VPS9D1, VRK1, VRK2, VRK3, VRTN, VSIG10, VSIG10L, VSIG8,
VSIR, VSNL1, VSTM2L, VSTM4, VTA1, VTI1A, VTI1B, VTN, VWA1, VWA5A, VWA7, VWA8, VWDE, WAPL, WARS1, WARS2, WAS, WASF1, WASF2, WASHC2C, WASHC3, WASHC4, WASHC5, WASL, WBP1,
WBP11, WBP1L, WBP2, WBP4, WDFY1, WDFY2, WDFY3, WDHD1, WDPCP, WDR1, WDR11, WDR18, WDR19, WDR20, WDR24, WDR25, WDR27, WDR3, WDR31, WDR33, WDR35, WDR36, WDR37, WDR38, WDR4,
WDR41, WDR43, WDR44, WDR45, WDR45B, WDR46, WDR47, WDR48, WDR53, WDR54, WDR55, WDR59, WDR5B, WDR6, WDR62, WDR7, WDR70, WDR73, WDR74, WDR75, WDR76, WDR77, WDR81, WDR82, WDR83,
WDR83OS, WDR87, WDR89, WDR90, WDR91, WDR97, WDSUB1, WDTC1, WEE1, WFDC3, WHAMM, WHR1, WIPF1, WIPF2, WIPF3, WIPI1, WIPI2, WNK1, WNK4, WNT2B, WNT3, WNT5A, WNT5B, WNT7B, WNT9B,
WRAP53, WRAP73, WRNIP1, WSB1, WSB2, WT1, WTAP, WWC2, WWOX, WWP1, WWP2, WWTR1, XAB2, XBP1, XK, XKR8, XKR9, XPA, XPC, XPNPEP1, XPNPEP3, XPO1, XPO5, XPO6, XPO7,
XPOT, XPR1, XRCC1, XRCC2, XRCC3, XRCC4, XRCC5, XRCC6, XRN1, XRN2, XRRA1, XTBD1, XXYLT1, XYLB, XYLT1, XYLT2, YAE1, YAF2, YAP1, YARS1, YARS2, YBEY, YBX1, YBX2, YBX3,
YDJC, YEATS2, YEATS4, YES1, YIF1A, YIF1B, YIPF1, YIPF2, YIPF3, YIPF4, YIPF5, YIPF6, YIPF7, YJU2, YJU2B, YKT6, YLPM1, YME1L1, YOD1, YPEL1, YPEL2, YPEL4, YPEL5, YRDC, YTHDC1,
YTHDC2, YTHDF1, YTHDF2, YTHDF3, YWHAB, YWHAE, YWHAG, YWHAH, YWHAQ, YWHAZ, YY1AP1, ZAR1L, ZBED11, ZBED3, ZBED4, ZBED5, ZBED6, ZBED8, ZBED8L, ZBTB1, ZBTB10, ZBTB11, ZBTB12, ZBTB14, ZBTB17,
ZBTB18, ZBTB2, ZBTB20, ZBTB21, ZBTB22, ZBTB24, ZBTB25, ZBTB26, ZBTB3, ZBTB32, ZBTB33, ZBTB34, ZBTB35, ZBTB37, ZBTB38, ZBTB4, ZBTB40, ZBTB41, ZBTB42, ZBTB43, ZBTB44, ZBTB45, ZBTB47, ZBTB48, ZBTB49,
ZBTB5, ZBTB6, ZBTB7A, ZBTB7B, ZBTB7C, ZBTB8A, ZC2HC1C, ZC3H10, ZC3H11A, ZC3H11D, ZC3H12A, ZC3H12C, ZC3H13, ZC3H15, ZC3H18, ZC3H3, ZC3H4, ZC3H6, ZC3H7A, ZC3H7B, ZC3HAV1, ZC3HC1, ZCCHC10, ZCCHC14, ZCCHC17,
ZCCHC2, ZCCHC24, ZCCHC4, ZCCHC7, ZCCHC8, ZCCHC9, ZCRB1, ZCWPW1, ZCWPW2, ZDHHC1, ZDHHC12, ZDHHC14, ZDHHC16, ZDHHC17, ZDHHC18, ZDHHC2, ZDHHC24, ZDHHC3, ZDHHC4, ZDHHC5, ZDHHC6, ZDHHC7, ZDHHC8, ZDHHC9, ZEB1,
ZER1, ZFAND1, ZFAND2A, ZFAND3, ZFAND4, ZFAND5, ZFAND6, ZFAT, ZFC3H1, ZFHX2, ZFHX4, ZFP1, ZFP14, ZFP2, ZFP30, ZFP36, ZFP36L1, ZFP36L2, ZFP37, ZFP62, ZFP64, ZFP69, ZFP69B, ZFP82, ZFP90,
ZFP91, ZFP91-CNTF, ZFPL1, ZFPM1, ZFPM2, ZFR, ZFTA, ZFTRAF1, ZFX, ZFYVE1, ZFYVE16, ZFYVE21, ZFYVE26, ZFYVE27, ZFYVE28, ZFYVE9, ZGLP1, ZGPAT, ZGRF1, ZHX1-C8orf76, ZIC2, ZIM2, ZKSCAN1, ZKSCAN2, ZKSCAN3,
ZKSCAN4, ZKSCAN5, ZKSCAN8, ZMAT3, ZMAT5, ZMIZ1, ZMIZ2, ZMPSTE24, ZMYM2, ZMYM3, ZMYM4, ZMYM5, ZMYM6, ZMYND10, ZMYND12, ZMYND19, ZMYND8, ZNF10, ZNF100, ZNF101, ZNF106, ZNF107, ZNF114, ZNF117, ZNF12,
ZNF121, ZNF133, ZNF134, ZNF136, ZNF138, ZNF14, ZNF140, ZNF141, ZNF142, ZNF143, ZNF146, ZNF148, ZNF16, ZNF160, ZNF165, ZNF169, ZNF17, ZNF174, ZNF175, ZNF177, ZNF18, ZNF180, ZNF181, ZNF184, ZNF185,
ZNF189, ZNF19, ZNF195, ZNF2, ZNF20, ZNF200, ZNF202, ZNF205, ZNF207, ZNF212, ZNF213, ZNF215, ZNF217, ZNF219, ZNF221, ZNF222, ZNF224, ZNF226, ZNF227, ZNF23, ZNF230, ZNF232, ZNF233, ZNF235, ZNF236,
ZNF239, ZNF24, ZNF248, ZNF25, ZNF250, ZNF251, ZNF253, ZNF256, ZNF26, ZNF260, ZNF263, ZNF264, ZNF266, ZNF267, ZNF268, ZNF274, ZNF275, ZNF276, ZNF277, ZNF280A, ZNF280B, ZNF280C, ZNF280D, ZNF281, ZNF282,
ZNF284, ZNF286A, ZNF292, ZNF296, ZNF3, ZNF30, ZNF300, ZNF302, ZNF304, ZNF311, ZNF316, ZNF317, ZNF318, ZNF319, ZNF32, ZNF320, ZNF321P, ZNF322, ZNF324, ZNF324B, ZNF326, ZNF329, ZNF331, ZNF335, ZNF337,
ZNF33A, ZNF33B, ZNF34, ZNF341, ZNF343, ZNF346, ZNF347, ZNF35, ZNF350, ZNF354A, ZNF354B, ZNF354C, ZNF358, ZNF367, ZNF37A, ZNF383, ZNF384, ZNF385A, ZNF391, ZNF394, ZNF396, ZNF397, ZNF398, ZNF404, ZNF408,
ZNF41, ZNF410, ZNF414, ZNF419, ZNF425, ZNF426, ZNF428, ZNF43, ZNF430, ZNF432, ZNF433, ZNF436, ZNF438, ZNF44, ZNF440, ZNF441, ZNF442, ZNF445, ZNF449, ZNF45, ZNF451, ZNF460, ZNF461, ZNF473, ZNF474,
ZNF48, ZNF480, ZNF484, ZNF485, ZNF487, ZNF490, ZNF491, ZNF496, ZNF497, ZNF500, ZNF501, ZNF503, ZNF506, ZNF507, ZNF510, ZNF511, ZNF511-PRAP1, ZNF512, ZNF513, ZNF514, ZNF516, ZNF517, ZNF518A, ZNF521, ZNF524,
ZNF526, ZNF527, ZNF532, ZNF534, ZNF541, ZNF543, ZNF546, ZNF547, ZNF550, ZNF551, ZNF552, ZNF554, ZNF555, ZNF556, ZNF557, ZNF558, ZNF561, ZNF562, ZNF564, ZNF566, ZNF567, ZNF569, ZNF57, ZNF570, ZNF571,
ZNF572, ZNF574, ZNF575, ZNF576, ZNF579, ZNF580, ZNF581, ZNF582, ZNF584, ZNF585A, ZNF585B, ZNF586, ZNF587B, ZNF589, ZNF592, ZNF593, ZNF594, ZNF598, ZNF599, ZNF600, ZNF605, ZNF606, ZNF607, ZNF608, ZNF609,
ZNF611, ZNF613, ZNF615, ZNF616, ZNF619, ZNF621, ZNF622, ZNF623, ZNF624, ZNF626, ZNF627, ZNF628, ZNF629, ZNF639, ZNF641, ZNF644, ZNF646, ZNF649, ZNF652, ZNF653, ZNF654, ZNF655, ZNF665, ZNF667, ZNF668,
ZNF669, ZNF670, ZNF670-ZNF695, ZNF671, ZNF672, ZNF674, ZNF675, ZNF678, ZNF681, ZNF684, ZNF687, ZNF688, ZNF689, ZNF691, ZNF692, ZNF695, ZNF696, ZNF697, ZNF699, ZNF7, ZNF70, ZNF700, ZNF703, ZNF705A, ZNF706,
ZNF707, ZNF708, ZNF709, ZNF71, ZNF710, ZNF713, ZNF718, ZNF721, ZNF726, ZNF736, ZNF737, ZNF74, ZNF740, ZNF746, ZNF747, ZNF749, ZNF75A, ZNF75D, ZNF76, ZNF761, ZNF764, ZNF766, ZNF768, ZNF77, ZNF770,
ZNF771, ZNF774, ZNF775, ZNF776, ZNF778, ZNF780A, ZNF780B, ZNF781, ZNF783, ZNF784, ZNF785, ZNF786, ZNF787, ZNF788P, ZNF789, ZNF79, ZNF790, ZNF791, ZNF792, ZNF799, ZNF8, ZNF800, ZNF805, ZNF808, ZNF81,
ZNF813, ZNF816, ZNF821, ZNF823, ZNF827, ZNF83, ZNF830, ZNF837, ZNF839, ZNF84, ZNF841, ZNF843, ZNF844, ZNF846, ZNF850, ZNF852, ZNF860, ZNF862, ZNF865, ZNF878, ZNF879, ZNF888, ZNF891, ZNF92, ZNFX1
